Organism: Rattus norvegicus
Source: Gene Ontology annotations
Aspect: cellular component
Evidence codes: IEA electronic annotation; ISO sequence orthology

Genes annotated directly (2):
- Pttg1 (PTTG1 regulator of sister chromatid separation, securin): part of, ISO
- Espl1 (extra spindle pole bodies like 1, separase): part of, IEA; ISO

GO term: separase-securin complex
A protein complex that includes separase (a protease which cleaves cohesin as part of chromosome separation) and securin, a protease inhibitor. Chromosome separation is inhibited until securin is degraded by the Anaphase Promoting Complex (APC).
Identifier: GO:1990520
Synonyms: Cut1-2 complex
Parent terms: is a endopeptidase complex
